Organism: Homo sapiens
Source: Human Phenotype Ontology gene annotations

Genes with this phenotype in their diseases (6):
- ARL6 (ARF like GTPase 6): Bardet-Biedl syndrome 1 (OMIM:209900)
- BBS1 (Bardet-Biedl syndrome 1): Bardet-Biedl syndrome 1 (OMIM:209900)
- CCDC28B (coiled-coil domain containing 28B): Bardet-Biedl syndrome 1 (OMIM:209900)
- MYC (MYC proto-oncogene, bHLH transcription factor): Burkitt lymphoma (ORPHA:543, occasional)
- PLG (plasminogen): Hypoplasminogenemia (ORPHA:722, occasional)
- WNT4 (Wnt family member 4): Müllerian aplasia and hyperandrogenism (ORPHA:247768, occasional)

Further genes annotated to more specific terms (240):
AGPAT2, AKT1, AKT2, ALG9, ALMS1, ANTXR2, AR, ATM, BARD1, BAZ1B, BBIP1, BBS10, BBS12, BBS2, BBS4, BBS5, BBS7, BBS9, BMP15, BMPR1A, BNC1, BRCA1, BRCA2, BRIP1, BSCL2,
BUD23, C14orf39, CBX2, CDC20, CDH1, CDKN2A, CEP19, CEP290, CFAP418, CHD7, CHEK1, CHEK2, CIDEC, CLIP2, CLPP, CORIN, CPLX1, CTBP1, CTNNB1, CYB5A, CYP11B1, CYP17A1, CYP19A1, DAP3, DCAF17,
DHH, DHX37, DICER1, DMRT1, DNAJC30, DUSP6, EIF4H, ELN, EMX2, EPCAM, ERAL1, ERBB2, ESR1, EWSR1, F7, FBXO43, FGF17, FGF8, FGFR1, FGFR2, FIGLA, FKBP6, FLI1, FLT1, FOXE1,
FOXL2, FSHR, GATA4, GNAS, GNRH1, GNRHR, GTF2I, GTF2IRD1, GTF2IRD2, HARS2, HFM1, HNF1A, HROB, HS6ST1, IDH1, IDH2, IFT172, IFT27, IFT74, INSR, KEAP1, KISS1, KISS1R, KPNA7, KRAS,
LARS2, LEP, LEPR, LETM1, LHB, LIMK1, LIPE, LMNA, LMNB2, LZTFL1, MAP3K1, MBD4, MCM8, MDM2, METTL27, MID1, MKKS, MKS1, MLH1, MMP14, MMP2, MOS, MRE11, MRPS22, MSH2,
MSH3, MSH4, MSH6, MSX1, MT-CYB, MUTYH, NBN, NCF1, NDNF, NELFA, NHLH2, NLRP2, NLRP5, NLRP7, NOBOX, NPAT, NPHP1, NR0B1, NR5A1, NSD2, NSMF, NTHL1, NUP107, OFD1, OPCML,
PADI6, PALB2, PALLD, PANX1, PATL2, PAX6, PDE11A, PHKA2, PHKB, PHKG2, PIGG, PIK3CA, PIK3R1, PLAAT3, PLIN1, PMM2, PMS1, PMS2, POLD1, POLE, POLR3H, POR, PPARG, PPP1R12A, PPP2R3C,
PRKAR1A, PRKN, PRLR, PROK2, PROKR2, PSMC3IP, PSMD12, PTCH1, PTCH2, PTEN, PTPN11, RABL3, RAD50, RAD51, RAD51C, RAD51D, RFC2, RNF43, RPS20, SCAPER, SCLT1, SDCCAG8, SEMA4A, SETBP1, SETD2,
SLC37A4, SMAD4, SOX3, SOX9, SPIDR, SPRED1, SPRY4, SRY, STAG3, STK11, STOX1, STX1A, SUFU, TAC3, TACR3, TBL2, TBX1, TGFBR2, TLE6, TMEM270, TP53, TP63, TRIM32, TRPV6, TTC8,
TUBB8, VAMP7, VPS37D, WDPCP, WDR11, WEE2, WNT10A, WRN, WT1, WWOX, ZFP36L2, ZFPM2, ZFTA, ZPR1, ZSWIM7

Phenotype: Abnormality of the ovary
An abnormality of the ovary.
Identifier: HP:0000137
Synonyms: Abnormality of the ovaries
Parent terms: is a Abnormal morphology of female internal genitalia
Child terms with annotated genes: Abnormal ovarian morphology (186); Ovarian neoplasm (77)
